# posttranscriptional regulation of gene expression (GO:0010608)

Organism: Danio rerio
Source: FishEnrichr library GO Biological Process GeneRIF Predicted zscore
Set type: genes predicted for the term from their co-expression with genes already linked to it

Genes (124):
cdt1, slc43a1a, ruvbl2, vox, rap1aa, id1, lbr, actl6a, ybx1, ryk, gar1, pes1, racgap1, mych, sfrp1a, cnot8, plrg1, larp7, slc16a1b, tp53, hcfc1a, cdk1, gpc4, smarca4a, apela,
cyp26a1, her1, metap2b, prps1a, ezh2, snu13b, brd2a, akap12b, rac1a, asb11, snw1, sp5l, sox11b, qtman, pou5f3, sox3, bmp2b, tbx16, pias4a, kri1, sox11a, dpy30, eif4ebp3l, hdac1, dtl,
panx1a, dvl2, selenoh, ddx27, pcna, naa10, gsc, vangl2, ruvbl1, polr1d, wee1, ncaph, ttk, nup62l, nucleolin, pip5k1aa, stm, gspt1l, mapk14a, nog1, tdgf1, sall4, snai1a, cdkn1ca, gdf3,
aurka, tor1, hes3, utp25, esco2, ror2, rarab, foxi1, nop10, aurkb, foxh1, dhfr, leo1, cxcr4a, cdc25b, cenpw, dld, sox19a, ssrp1a, nusap1, hspb1, nipblb, vgll4l, uhrf1, nolc1,
ccne1, ctcf, nom1, arf5, cdk2, arf1, unga, etv4, prim1, smo, hes6, smad5, her7, fbl, atp2b1a, smyd5, vrtn, sec13, sae1, ddx39ab, dkc1, alcamb, ccnd1, cdk9
